movement of cell or subcellular component
Homo sapiens, Harmonizome dataset GO Biological Process Annotations

Link: http://amigo.geneontology.org/amigo/term/GO:0006928
Set type: biological process
Association: gene-biological process associations from curated gene annotations
Measurement: association by literature curation

Genes (1306):
CCR4, CCL20, PRPF40A, TWIST1, DPYSL3, TNK1, MESP1, DNAH5, WASF2, ARRB2, MYO18A, ESR2, DOCK1, LAMA1, SLIT1, SOX17, AP2B1, CYP1B1, ITGB1BP1, CACNA1G, AXL, CCL18, FARP2, ATP1B1, FGF13,
WASF1, NTN4, WWC1, LOXL2, AP3M1, ARHGAP24, NCAN, RASA1, KIF9, KIF5C, PCNT, KIF13A, IFT27, ABL2, RPGR, SCN1B, PLG, FEZF2, FUT7, CCN2, LAMA5, RPS6KA1, GRB7, NRDC, MYBPC2,
CHGA, ARHGDIB, KIF11, CEP131, PRKCA, DNAH7, SERPINB5, HOXB9, GBX1, BMPR1B, GLG1, IFNG, ARHGEF7, ARPC1A, KIF3C, NODAL, ESAM, SIX1, VAV1, VAV2, PLAT, C5AR1, ID1, KLC2, KIF24,
RAB13, SIAH1, RTN4, GLI2, HTT, GPLD1, INSL6, NFIB, TNNT1, INTS13, CDKL5, CXADR, SCG2, APOB, CRMP1, AGTR1, KLC1, MTSS1, DDIT4, COL6A3, FLRT2, KIF20A, DNAAF5, AP3M2, CERCAM,
CACNA1I, PRKX, NFASC, ENAH, PGRMC1, CHST4, SLC7A6, BARHL1, HGF, NDNF, FAP, IFT43, ARHGEF28, HTR2B, MYH8, COL4A4, ANK1, MAPK8IP3, GP6, OR10A4, FER, CXCL2, OR8A1, CSK, UBB,
TNNT3, TBR1, VIM, MYL9, PIK3R1, JAM3, KITLG, COL5A2, FMNL1, PAX3, POU4F2, NRXN3, IL6, NTF3, SLIRP, TNFAIP1, TNNI3, PTPRF, BMP7, KIRREL3, SMAD4, PROX1, CCL17, BSG, DRD2,
HTR6, CXCL5, CCL28, TTN, TNFRSF11A, FPR3, MET, UNC5B, BLOC1S6, ITGB7, CACNB1, DNAH11, ACTC1, FERMT1, PEX2, JAM2, LIMK1, ITGAL, SDCBP, SEMA3F, BBS12, CD177, TEKT3, HJV, CAPZA2,
MDGA1, EPHA2, PTPRA, LHX2, DRD1, CCL26, MYL3, GPM6A, MAP2K1, CSNK2B, FMNL3, SOX8, ITGA11, WDPCP, PAXIP1, ITGB1, MYBPC1, EPHB3, PLAUR, GFRA3, CENPE, CDC42BPB, ASAP3, HES1, ITGA2B,
DYNC1LI2, PRNP, ADGRG1, PKN1, EFNA1, TTC21B, GFRA1, PARVA, NOTCH1, IL10, NTN3, PAK2, FSCN1, TRPM4, CILK1, ARPC3, TBXT, SLIT3, HRH1, SEMA6D, CATSPER3, JAML, UNC5A, LEF1, LRP5,
DNAH1, PLXNB3, NPHP3, KIF4B, MATN2, ARTN, TTC8, SPATA13, MARK1, SH3KBP1, RPS6KA4, GNA13, PIP5K1C, DCC, NFATC2, DGKZ, FMN2, ACTR10, CDK5R2, AKAP3, MYH3, EMP2, PF4, IFT70A, ARHGEF5,
IFT56, LHX9, KIF14, SPTAN1, SRGAP2, VIL1, CCR2, KIF2C, ROCK2, ITGA6, CRIPTO, L1CAM, DCDC2, GDNF, GSK3B, NEURL1, RPS6KA3, PITPNA, CNTN6, SCYL3, F11R, PTPRO, FPR2, DPYSL2, WIPF1,
EFHC1, NCK1, IL12B, ETS1, KIF15, CDH4, LRP6, SOD1, FAT1, EDN1, EPHB4, HOXA5, ITGA5, S100A9, DYNC1H1, ATP1B3, TLN1, PLCG1, PKN2, KIF5A, FBXO45, IGSF8, LRRK2, PLXNA1, NUMB,
CFAP221, VASP, GIT1, RBFOX2, SHC1, MYBPC3, LURAP1, CCL2, MARK2, EFNB2, IFT57, RPS6KA6, ADAM10, BDNF, MST1, ETV4, SIX4, USP9Y, ACTB, ATOH1, NRP2, HMGB1, RAC2, ADAMTS12, PLXNA2,
IFT54, MYH2, RAB1A, PRSS37, RHOC, B3GNT1, CAP1, PHACTR1, PTP4A3, SCARB1, ALCAM, CCL8, LHX3, S100P, COL9A1, DAB2IP, GAS1, SBDS, SIRPG, BCAR1, TPM4, SDC3, ATP1A4, TYROBP, COL4A2,
ITGA1, EDN3, SLIT2, KIF21A, NET1, RAF1, FRMD6, HCK, PLPP3, FPR1, ARL13B, CCL21, DLG1, CALCA, MYO10, ARHGAP21, PPBP, NEFL, MYL4, JAK3, EZR, EFNA3, SPTBN5, NTN1, SLC16A8,
ATP1B2, AP3S2, CCR6, DPYSL5, ANG, H2BC1, ROPN1L, PEX14, SEMA4F, SOS2, SLC7A5, DRAXIN, ROBO3, FEZF1, HEXB, WAS, COL5A1, CCL25, CD58, HRAS, NRCAM, DCTN1, APBA1, COL4A1, CFL1,
TYRO3, GPX1, AMFR, AP3B1, KIFAP3, ELANE, DNAJA1, COL1A1, SNAI2, CDC42BPA, FGF8, NALCN, NAV1, GATA3, F2RL1, EPHB6, CNTNAP1, MYCBP2, ARHGDIA, ARID5B, PDE4B, LAMB2, USP33, SELP, CCR5,
PTK2B, SEMA7A, TRPC4, CCDC40, RHOT1, AP2S1, JAK1, PDGFRA, DIXDC1, SPTBN4, CELF3, MAG, PPIA, FOXD1, DNAAF6, ZFAND5, MMP1, KIF21B, RND1, SETD2, SIAH2, BLOC1S2, UNC5C, MYO1E, OPA1,
KIF6, CARMIL2, DNAAF4, CCL11, MYH11, ACTA1, COL6A2, ROPN1B, KIF16B, BIN2, TOR1A, CNTN4, ARSB, ACTG1, LRPPRC, APH1A, PAFAH1B1, KIF25, SPINT2, RAPGEF2, EPB41L5, WNT3A, TREM2, ANLN, CD24,
RSPH9, IFT122, PDGFB, ISL1, ULK1, KIFC2, RSPH4A, RIC8A, FEZ1, TSPAN1, CATSPER2, PDGFRB, DYNC1I2, TNP2, AMOT, TMF1, PSG2, DAG1, CATSPERD, CALD1, KIF23, JAK2, FOXB1, DTNBP1, C5,
VEGFA, ITGA9, PIK3R2, DST, NR2F2, WDR19, ALOX12, NGFR, LAMA2, KLC3, GBX2, TNS1, ANO6, IL6R, NRTN, NPHP4, RYK, FUT8, ITGB3, CENPV, ITGB2, CD72, EPHA3, BRK1, CX3CR1,
ATN1, COL6A1, POU4F3, CCL7, ST8SIA2, KIF5B, CAPZB, CEND1, BLOC1S4, TNNC1, CAMK2D, DOCK4, HMGB2, TGFB2, PPARD, ITGA2, MEF2C, KLF7, MAP2K2, CXCL12, PDE4D, DAB1, IFT20, TREM1, ABLIM2,
PAK1, ABLIM1, FNBP1L, DYNC2H1, DOK2, CCL24, S1PR1, ARC, ABL1, PODXL, DRGX, EPHA6, NGEF, TRIO, TRPC6, DNAH3, CXCL10, PROP1, PF4V1, COL4A5, MYL12A, TBX1, ANKS1A, FGFR1, LHX6,
ZRANB1, YWHAB, RHOG, HBEGF, GREM1, RAC1, GRIN1, PSPN, SDC2, TUBB4B, PPP1R9B, DRC1, PVR, DYNC1LI1, GLI3, LYN, MYH7, ANK2, PLAU, SYK, IFT81, NLRP10, SELPLG, LCP1, EGR2,
FAT2, S100A12, CAP2, ITGAX, CABYR, PEAK1, CELSR1, SSNA1, SLC22A16, TNNI1, MYH10, XCL2, EGR3, ERBB2, COL9A3, RAB6A, RPS6KB1, CCL14, MYO7A, SHTN1, PLEKHG5, CEACAM6, CD34, CCL3, AP2A2,
EPHB2, PTEN, FGR, TIAM1, RUNX3, ADAM17, COL2A1, CELSR3, SRMS, NDE1, CAV1, CCDC88A, SLC9C1, MAP4, SEMA3E, EXT1, ABLIM3, SLC3A2, SPG7, TNR, VAV3, TNNI2, LIMD1, MMP14, NCKAP1,
CER1, DMRT1, KIF17, OGDH, SPTB, SOS1, HYDIN, CCL1, BAX, RELN, AGAP2, SSX2IP, PLPP1, MNX1, KRAS, KIF22, CSNK2A2, JAGN1, SDC4, CREB1, LEMD3, LCK, NEUROG2, IL1B, PEX7,
MYL6B, INPP5D, DNAAF2, PEX13, AGRN, KIF12, CNTN1, PKN3, KIFC3, CCL13, KIF27, ENG, NPY, DPCD, UNC5D, LMX1A, OPHN1, KIF19, PRKG1, CSPG4, TBX5, SPTBN1, KIF2B, SLC7A7, B3GNT2,
EPHA4, TSPO, CAPZA1, MYL12B, SLC7A9, ANGPT1, POU3F2, ARPC2, HAND2, CCL22, SRPX2, LTB4R, MAPK1, ABI1, NKX2-1, SAA4, ARHGEF11, MYO9B, GRIN2B, TTLL5, VNN2, KCTD13, TEKT2, TGFBR1, TGFBR3,
NOX1, TOP2B, EFNA4, PLXNC1, COPG1, TRPC7, ARPC5, ADGRA2, AP3S1, LYVE1, FFAR2, TEK, EPHA5, CACNB2, SDC1, DVL1, FLRT3, KIF7, TNFSF11, AAMP, FEZ2, AIMP1, FYN, CXCL9, UXT,
CCKAR, ARHGAP35, KATNB1, CACNA1H, CXCR4, SPNS2, ARF4, CATSPER4, SOX1, DCLK1, CCDC39, TUBB, APC, SERPINI2, SORD, NCSTN, EPHA8, RPS6KA5, IFT46, SELL, UGT8, PTPRC, GPC1, TMEM201, DPP4,
AP3D1, CCR1, STAT3, SHROOM2, HSPB1, ODAD3, ILK, CSNK2A1, ARFIP2, KIF1B, PTPN11, PYY, CXCR3, MYH9, MAP1S, ING2, NR2F1, NEO1, ANGPT2, BOC, PTPRM, MAPT, BCL11B, OFD1, SRF,
TRPC3, PIK3CA, ACTR3, ELMO1, MERTK, FGFR4, TCAP, DLG4, BDKRB1, RGMA, IL12A, KCNQ3, PTPN6, SEMA3A, TLX3, MGARP, CCL15, DLGAP5, MAP1B, DNM1, NECTIN1, SAA2, USP9X, CTTN, CDK5R1,
SORBS2, OTX2, APBB1, SAA1, ACTR2, CACNA1D, DOCK8, ABI3, ACTN2, DES, COL9A2, DNHD1, PIK3CD, FN1, TNK2, SEMA4D, TMOD1, ANK3, GRB2, SEMA6A, SLC7A11, STRIP2, WDR35, TMEM18, TBX21,
PARP9, SORL1, SPP1, CNTN2, NRP1, CRPPA, OLIG3, H1-6, EFNA2, WNT5A, CD9, CLASP1, CORO1A, VCL, ST8SIA4, KPTN, ARHGAP39, LTB4R2, MYH6, PTGS2, VAX1, EPHA7, PSENEN, AP2M1, KIT,
APBB2, PAK5, ITGAM, HOXA1, DNER, TRPC1, IFT52, DLX5, TUBB3, NOG, LAMB1, SEMA3C, EFNB3, ITGA3, CD2, CD63, THBS1, COL5A3, KIF3A, KIF18A, THBD, NUP85, UCHL1, DNAAF1, CXCL8,
PLXNA3, RACGAP1, APH1B, FYCO1, ROBO1, ARL3, PTK7, DNAH10, SHH, RASGEF1A, CCR7, B4GALT1, WNT3, SPON2, FES, FLT1, MIXL1, CTNNB1, SNAPIN, ARF6, CXCR1, PROC, LHX4, NCAM1, SPOCK1,
PCM1, CXCL13, FCER1G, CXCR2, PPIL2, TPM1, PDILT, DNAH9, SLC7A10, CCL16, EMX2, APCDD1, BARHL2, POU4F1, KTN1, EPHB1, PTPRK, RHOT2, AVL9, DYNLRB2, MYLIP, EDNRB, XCL1, CKLF, ZIC2,
GAB2, ELMO2, CACNA1C, COL1A2, SEMA6C, PITX2, AP2A1, SELE, ROCK1, TNNT2, PIK3CB, ADGRE5, IL13, CXCL11, TTLL1, ENPP2, TYK2, GOLPH3, CTHRC1, PAX6, F2, TNNC2, CXCL6, CARMIL1, JUP,
KIF1A, CXCR5, SMCP, DPYSL4, SRC, MYO6, EPX, CORO1B, GJA1, LCA5, SFTPD, S100A2, CCL19, TAOK2, PLXND1, CCK, SRGAP1, GRB14, RET, ICAM1, MYO1B, CLTA, CXCL14, PIP5K1A, RHOB,
SEMA3B, BAMBI, SUN2, ARPC1B, KIF3B, FOXC1, ARHGEF16, CXCL1, ITGB4, LDHC, ANGPT4, HSP90AB1, MMP12, NR4A2, KRT16, S100A8, SPA17, CLASP2, NEUROD4, TUBB2B, EVL, GAS6, CEACAM8, EPS8, SKI,
NR4A1, KDR, DRC4, VANGL2, KIFC1, TRPC5, ASPM, SCN5A, CDH13, CD84, SIX2, IFT70B, POFUT3, NRG1, POMGNT2, SMO, NCKAP1L, PROCR, ODAD2, PROS1, BTG1, NDN, CACNA1S, ENPEP, DNAAF19,
MYH14, KIF4A, RRAS, FZD3, PTK2, ACTN3, ITGAV, FGF19, AP3B2, SLC16A1, PHOX2B, TPM2, DNAH6, MSN, PTK6, RASGRP1, DLG3, CD48, ANXA1, RPS6KA2, CDC42, BLOC1S1, MMP2, SPTA1, LGI1,
EFNA5, SEMA4C, PLTP, MSX2, HOXA2, CD44, NTRK2, TNP1, PLXNB1, EPHA10, ASTN1, CD151, RANBP9, ITGA7, NR4A3, SH3GL2, HAP1, SATB2, ROBO2, CCL27, DNAH12, CCL23, GPC6, COL4A3, KIF1C,
CEACAM1, SLC7A8, PRSS3, TBX20, FGF2, CELSR2, MYH4, DCX, RHOA, CXCL3, EDN2, MAPK14, NDEL1, RPS19, PRKCI, RFX3, GSK3A, SOX18, NEFM, RHBDF1, DNAH14, POMK, IL16, CACNB3, MYL2,
SYNE2, ETV1, KALRN, DYNLRB1, MYO5A, TNS3, FOXE1, KIF26B, CUL3, THBS4, CATSPER1, DDR1, MYL1, OR1D2, DNALI1, NCK2, GDF7, DNAH2, ISL2, PRKCZ, TGFB1, AZU1, SIX3, KIF20B, KIF13B,
PAK4, FRK, EGFR, NRXN1, NTRK1, MYL6, INPP5B, KCNQ2, VEGFC, ADGRE2, OVOL2, AKAP4, CCL5, DNAAF11, ELP3, PLET1, APP, KRT2, UMOD, IGF1, STAT1, ITSN1, HIF1A, PALM, LMX1B,
PECAM1, TPM3, MMP9, IFT74, WASL, PREX1, CACNB4, KIF26A, ITGA10, YWHAE, MAPK3, KIF2A, NRAS, CDH2, JMY, GPR15, KATNA1, CSF3R, KIF18B, RGMB, PAK3, PDPK1, PRKCQ, CD47, ABI2,
PDCD10, SEMA4A, NLRP12, CD248, EPHA1, ACVR1, DYNC1I1, BLOC1S3, LBP, FOXJ1, ZEB2, SLC16A3, LHX1, DEPDC1B, PSEN2, SLC26A8, PARD3, MYO1G, OLR1, EFNB1, SEMA5A, ADRA2A, FGF10, NOS3, GBF1,
CD244, DDX4, ASCL1, CDK5, CHN1, SPTBN2, NME5, COL3A1, CXCL16, NANOS1, MDK, NME7, AK7, SPEM1, BICD2, PGK2, BIN3, HSP90AA1, PHACTR4, LAMC1, PLA2G10, NKX2-3, SIRPA, ANOS1, CX3CL1,
DNAH8, LSP1, VNN1, DBH, SOX10, GAPDHS, ARHGEF12, MATK, GIPC1, DISC1, STK36, ERBB4, SSTR4, TXN, HSPA8, ALKBH1, SCRIB, ACVRL1, MESP2, ZAP70, PSEN1, LYST, CLRN1, MST1R, KIAA0319,
STARD9, SNAI1, LGALS3, CHL1, YES1, IFT140, CLN3, PLXNA4, TNN, POU3F3, ADAM8, CTNNA2, SGPL1, ULK4, CDK1, MEGF8, PIK3CG, ITGA4, NTRK3, NEB, CCN1, SPECC1L, SLC9A1, APOA1, DMD,
BLOC1S5, VCAM1, AJUBA, BICD1, ARX, PLA2G1B
